Organism: Mus musculus
Source: TFLink, small-scale evidence

Targets (1):
- Trp53 (transformation related protein 53): inferred by curator [TRRUST]; PMID 29087512, 22331460

Transcription factor: Dmp1 (dentin matrix protein 1)
